# histone methylation (GO:0016571)

Organism: Caenorhabditis elegans
Source: WormEnrichr library GO Biological Process 2018
Set type: genes annotated to a Gene Ontology biological process

Genes (10):
C06E1.9 fib-1 mes-2 mes-3 mes-4 mes-6 prmt-1 prmt-5 prmt-7 prmt-9
